Organism: Homo sapiens
Source: Gene Ontology annotations
Aspect: biological process
Evidence codes: IBA biological aspect of ancestor; IEA electronic annotation; IMP mutant phenotype; ISS sequence or structural similarity; NAS non-traceable author statement

Genes annotated directly (4):
- ACTL9 (actin like 9): involved in, IMP PMID:33626338; IEA
- CCDC136 (coiled-coil domain containing 136): involved in, ISS; IBA
- CYLC1 (cylicin 1): involved in, IMP PMID:38573307
- KNL1 (kinetochore scaffold 1): involved in, NAS PMID:15579588

Genes annotated directly: involved in, IBA (6):
- AGFG1 (ArfGAP with FG repeats 1)
- AGFG2 (ArfGAP with FG repeats 2)
- CHN2 (chimerin 2)
- SPACA1
- ZPBP (zona pellucida binding protein)
- ZPBP2 (zona pellucida binding protein 2)

Genes annotated directly: involved in, ISS (6):
CCDC38 GARIN1B MYCBPAP PAFAH1B1 PDCL2 SPINK2

Genes annotated directly: involved in, ISS; IEA (12):
ACRBP, ACTL7A, CFAP65, GARIN1A, IZUMO3, PFN4, PLN, RFX2, SLC9A8, SPPL2C, TMPRSS12, VPS13B

Further genes annotated to more specific terms (1):
- SOX30 (SRY-box transcription factor 30)

GO term: acrosome assembly
The formation of the acrosome from the spermatid Golgi.
Identifier: GO:0001675
Synonyms: acrosome formation
Parent terms: is a developmental process involved in reproduction; is a cellular component assembly involved in morphogenesis; is a cellular process involved in reproduction in multicellular organism; is a secretory granule organization; is a organelle assembly; part of spermatid development
Child terms with annotated genes: proacrosomal vesicle fusion (1)
